# phospholipid transport

Organism: Gallus gallus
Source: Gene Ontology annotations
Aspect: biological process
Evidence codes: IBA biological aspect of ancestor; IEA electronic annotation

The directed movement of phospholipids into, out of or within a cell, or between cells, by means of some agent such as a transporter or pore. Phospholipids are any lipids containing phosphoric acid as a mono- or diester.

Genes annotated directly (6):
- OSBPL5 (oxysterol binding protein like 5): involved in, IBA; IEA
- PLTP (phospholipid transfer protein): involved in, IBA; IEA
- PRELID1 (PRELI domain containing 1): involved in, IBA
- PRELID3A (PRELI domain containing 3A): involved in, IBA
- PRELID3B (PRELI domain containing 3B): involved in, IBA
- TNFAIP8L3 (TNF alpha induced protein 8 like 3): involved in, IBA; IEA

Genes annotated directly: involved in, IEA (36):
- ABCA3 (ATP binding cassette subfamily A member 3)
- ATP10A (ATPase phospholipid transporting 10A (putative))
- ATP10B (ATPase phospholipid transporting 10B (putative))
- ATP10D (ATPase phospholipid transporting 10D (putative))
- ATP11A (ATPase phospholipid transporting 11A)
- ATP11B (ATPase phospholipid transporting 11B (putative))
- ATP11C (ATPase phospholipid transporting 11C)
- ATP8A1 (ATPase phospholipid transporting 8A1)
- ATP8A2 (ATPase phospholipid transporting 8A2)
- ATP8B1 (ATPase phospholipid transporting 8B1)
- ATP8B2 (ATPase phospholipid transporting 8B2)
- ATP8B3 (ATPase phospholipid transporting 8B3)
- ATP8B4 (ATPase phospholipid transporting 8B4 (putative))
- ATP9A (ATPase phospholipid transporting 9A (putative))
- ATP9B (ATPase phospholipid transporting 9B (putative))
- ESYT1 (extended synaptotagmin 1)
- MTTP (microsomal triglyceride transfer protein)
- MTTPL (microsomal triglyceride transfer protein-like)
- OSBP (oxysterol binding protein)
- OSBPL2 (oxysterol binding protein like 2)
- OSBPL8 (oxysterol binding protein like 8)
- PCTP (phosphatidylcholine transfer protein)
- PITPNA (phosphatidylinositol transfer protein alpha)
- PITPNB (phosphatidylinositol transfer protein beta)
- PITPNC1 (phosphatidylinositol transfer protein cytoplasmic 1)
- PITPNC1L (phosphatidylinositol transfer protein, cytoplasmic 1-like)
- PITPNM1 (phosphatidylinositol transfer protein membrane associated 1)
- PITPNM2 (phosphatidylinositol transfer protein membrane associated 2)
- PITPNM3 (PITPNM family member 3)
- SCARB1 (scavenger receptor class B member 1)
- SCP2 (sterol carrier protein 2)
- TMEM63B (transmembrane protein 63B)
- TRIAP1 (TP53 regulated inhibitor of apoptosis 1)
- VPS13A (vacuolar protein sorting 13 homolog A)
- VPS13C (vacuolar protein sorting 13 homolog C)
- VPS13D (vacuolar protein sorting 13 homolog D)

Further genes annotated to more specific terms (38):
ABCA1, ABCA4, ABCA7, ABCB1, ABCB1LA, ABCC1, ABCG1, ANO3, ANO4, ANO6, ANO9, APOA1, APOA4, APOA5, ATG9A, CDC50A, CLPTM1L, CPTP, LOC107055991, MFSD2A, OSBPL10, OSBPL11, OSBPL9, P2RX7, PLSCR1,
PLSCR5, SCARB2, SERINC2, SERINC3, TMEM41B, TRPC5, VAT1, VDAC2, VMP1, XKR4, XKR6, XKR7, XKR8

Identifier: GO:0015914
Parent terms: is a lipid transport; is a organophosphate ester transport
Child terms with annotated genes: phospholipid transfer to membrane (3); aminophospholipid transport (5); phospholipid efflux (6); phospholipid translocation (42); lysophospholipid transport (1); intermembrane phospholipid transfer (4); ceramide 1-phosphate transport (1)
